Organism: Mus musculus
Source: Gene Ontology annotations
Aspect: biological process
Evidence codes: ISO sequence orthology

Genes annotated directly (2):
- Egln1 (egl-9 family hypoxia-inducible factor 1): involved in, ISO
- Rgn (regucalcin): involved in, ISO

GO term: negative regulation of cyclic-nucleotide phosphodiesterase activity
Any process that stops or reduces the rate of cyclic nucleotide phosphodiesterase activity, the catalysis of the reaction: nucleotide 3',5'-cyclic phosphate + H2O = nucleotide 5'-phosphate.
Identifier: GO:0051344
Synonyms: 3',5' cyclic nucleotide phosphodiesterase inhibitor; down regulation of cyclic nucleotide phosphodiesterase activity; down-regulation of cyclic nucleotide phosphodiesterase activity; downregulation of cyclic nucleotide phosphodiesterase activity; negative regulation of 3',5' cyclic nucleotide phosphodiesterase activity; negative regulation of cyclic nucleotide phosphodiesterase activity
Parent terms: is a negative regulation of hydrolase activity
